NEXN (Homo sapiens): relations recorded in MSigDB transcription factor motif sets

NEXN has its expression controlled by GATA4; GFI1; HNF1A; LEF1; NR3C1; STAT4; STAT5A; TCF4.